Organism: Mus musculus
Source: miEAA, GO Annotations indirect mature

microRNAs (49):
mmu-miR-30e-5p, mmu-miR-125a-5p, mmu-miR-136-5p, mmu-miR-103-3p, mmu-miR-452-3p, mmu-miR-466d-3p, mmu-miR-466c-3p, mmu-miR-99b-5p, mmu-miR-3074-5p, mmu-miR-107-3p, mmu-let-7b-5p, mmu-miR-15a-5p, mmu-miR-16-5p, mmu-miR-1907, mmu-miR-3102-3p, mmu-miR-125b-5p, mmu-miR-677-5p, mmu-miR-5101, mmu-miR-329-3p, mmu-miR-466f-3p, mmu-miR-10b-5p, mmu-miR-362-3p, mmu-miR-669f-3p, mmu-miR-497a-5p, mmu-miR-297b-3p,
mmu-miR-467g, mmu-miR-466o-3p, mmu-miR-100-5p, mmu-miR-10a-5p, mmu-miR-669m-3p, mmu-miR-466a-3p, mmu-miR-99a-5p, mmu-miR-195a-5p, mmu-miR-1b-5p, mmu-miR-466n-3p, mmu-miR-1930-5p, mmu-miR-466p-3p, mmu-miR-5114, mmu-miR-322-5p, mmu-miR-139-3p, mmu-miR-466e-3p, mmu-miR-3093-5p, mmu-miR-466b-3p, mmu-miR-15b-5p, mmu-miR-1906, mmu-miR-351-5p, mmu-miR-466m-3p, mmu-miR-3473c, mmu-miR-1199-5p

microRNA set: cartilage homeostasis (GO:1990079)
